Mouse 1 CR
Mus musculus, Enrichr library Allen Brain Atlas 10x scRNA 2021

Set type: marker genes of a cell type
Resource: https://portal.brain-map.org/

Up-regulated or higher (59):
Rabac1 Emx2 Gm40271 Prdx2 Gclm Rbms1 Tubb2b Smad1 Ptov1 Dock1 Tbcb Cacna2d2 Aatf Cep112 Smarcb1 Psmb2 Mid1ip1 Plekha7 Cct7 1500009L16Rik Tsen34 Ptma Fndc3b Cst3 Cystm1
Msi2 Rps8 Pdzd2 Dach1 Use1 Ubb Prdx1 Vps28 Cdh4 Cnpy2 Bbx Cirbp Esd Ndufc2 Itm2b Hs3st5 Ppia Tmem176b Park7 Ramp1 Pcbp3 Psmb6 Pafah1b3 Diablo Malat1
Nop53 H3f3b Fhit Psma6 H2bc27 Rps9 Maml3 Twsg1 Elapor1

Down-regulated or lower (769):
1500011B03Rik, 2210408I21Rik, 4833439L19Rik, Aak1, Abhd12, Abhd18, Abhd8, Abi2, Abr, AC149090.1, AC165953.2, Acaca, Aco2, Actr1b, Actr2, Adam22, Adcy2, Adgrb3, Adgrl1, Afdn, Aff3, Aftph, Ago3, Ahcyl2, AI314180,
AI413582, Akap11, Amph, Ankrd11, Ankrd17, Ap1s1, Ap2b1, Ap4s1, Apba1, Apba2, Apbb1, Apc, Aplp2, Arf3, Arfgef3, Arglu1, Arhgap21, Arhgap26, Arhgap32, Arhgap5, Arhgef9, Arid1a, Arl8a, Arl8b, Ash1l,
Asic2, Astn1, Asxl2, Asxl3, Atcay, Atf2, Atf4, Atp1a3, Atp1b1, Atp2a2, Atp2b2, Atp5f1e, Atp5mc1, Atp6ap1, Atp6v0a1, Atp6v0e2, Atp6v1a, Atp6v1b2, Atp6v1c1, Atp6v1g2, Atp9a, Atrn, Atrx, Atxn1, Atxn2,
B230219D22Rik, B3gat3, B4galt6, Bag1, Bag4, Bbln, BC005537, BC005561, Bend6, Bicd1, Birc6, Bltp1, Bmerb1, Bpnt2, Bptf, Braf, Brinp1, Brk1, Brwd1, Bsn, Btaf1, Btrc, C2cd5, Cab39, Cacna1d,
Cacna1e, Cacnb4, Cacng2, Cadm2, Cadm3, Caln1, Calr, Camk2b, Camk2n1, Camsap2, Canx, Caprin1, Cask, Cbarp, Cbx5, Ccar1, Ccdc88a, Ccnt2, Ccny, Cdc37l1, Cdc42bpa, Cdc50a, Cdip1, Cdk12, Cdk5r1,
Cdr1os, Cds2, Celf1, Celf2, Celf5, Cep170b, Cers4, Cfap68, Chchd10, Chchd4, Chd5, Chd8, Chl1, Chm, Chmp4b, Chn1, Chp1, Cisd2, Clasp2, Clcn3, Clcn4, Clip1, Clip3, Clock, Cltc,
Clvs1, Cnih2, Cnksr2, Cntn1, Cntn3, Coa3, Copa, Copg1, Cops9, Cox14, Cpeb3, Cplx1, Crebbp, Crk, Csde1, Csmd1, Csmd3, Csnk1e, Csnk2a1, Cstf3, Ctdspl2, Ctnnd2, Cttnbp2, Cul1, Cul5,
Cyfip2, CYHR1, Cyria, Cyrib, D8Ertd738e, Dab1, Dcaf6, Dcaf7, Dclk1, Ddx17, Ddx3x, Ddx42, Dennd5b, Dgkb, Dgki, Dip2b, Dip2c, Disp2, Dlg4, Dlgap1, Dlgap4, Dmxl2, Dnaaf9, Dnajb14, Dnajc1,
Dnajc18, Dnajc5, Dnajc6, Dnm1, Dnm1l, Dock3, Dpm2, Dpp10, Dpp6, Dtna, Dtnb, Dync1h1, Dync1li2, Dync2h1, Dynlt3, Dzip3, Eef1a2, Efr3a, Ehbp1, Eid1, Eif1ax, Eif4g1, Eif4g2, Eif4g3, Eif5b,
Elavl1, Elmod1, Elp5, Emc10, Eml6, Enah, Eno2, Enpp5, Ensa, Epb41l1, Epha5, Epha6, Epm2aip1, Epn1, Etnk1, Exoc6b, Faim2, Fam117b, Fam171b, Fam193a, Fam219a, Fam32a, Fam81a, Farp1, Fbxl17,
Fbxw2, Fgf12, Fgf14, Fmn2, Fry, Fto, Ftx, G3bp2, Gabbr1, Gabbr2, Gabrb1, Gabrb2, Gabrb3, Gabrg2, Gapvd1, Gas7, Gatad2b, Gdap1, Gdi1, Ggnbp2, Ggps1, Ghitm, Glg1, Glp2r, Glrb,
Gls, Cycs, Gm10684, GM26848, GM26904, Gm26917, Gmcl1, Gmps, Gnao1, Gnaq, Gng2, Gng3, Gnl3l, Golgb1, Gon4l, Got1, Got2, Gpatch8, Grik2, Grik5, Grin1, Grin2b, Grina, Grm7, Gt(ROSA)26Sor,
Gtf2h5, Guk1, Hacd3, Hdac9, Hdgf, Hectd4, Hecw1, Hecw2, Helz, Herc1, Herc2, Hivep2, Hivep3, Hk1, Hmgn3, Hnrnpd, Hnrnph2, Hnrnpu, Hnrnpul2, Hook3, Hp1bp3, Hras, Hspa4, Hspa4l, Hsph1,
Htt, Hycc2, Ica1, Idh3a, Ids, Ift20, Igip, Il1rapl1, Impact, Ina, Inpp4a, Insr, Ip6k1, Iqsec1, Itch, Itfg1, Itsn1, Itsn2, Jak1, Jph4, Kalrn, Kansl1, Kantr, Kcnb1, Kcnd2,
Kcnq2, Kcnq3, Kdm4c, Khdrbs3, Kidins220, Kif1a, Kif21a, Kif5a, Kif5c, Kifap3, Klhdc10, Klhl7, Kras, Krit1, Ksr2, Large1, Larp4b, Lmbrd1, Lonrf2, Lpgat1, Lrba, Lrfn5, Lrrc4c, Lrrc7, Lrrtm4,
Lsm7, Luc7l, Luc7l2, Lysmd2, Lztfl1, Mad1l1, Magi1, Map1a, Map2k4, Map7d2, Mapk1, Mapk10, Mapre2, Mapre3, Marchf6, Mark3, Matr3, Mbd5, Mctp1, Mecp2, Med12l, Med13l, Mef2d, Mgrn1, Micu3,
Mir9-2hg, Mlf2, Mllt11, Mmd, Pfn2, Mprip, Mrpl57, Msra, mt-Co1, mt-Nd3, mt-Nd4l, mt-Nd5, Mt3, Mtif2, Mtln, Mtpn, Mtus2, Mycbp2, Myo5a, Myo9a, N4bp2l2, Nap1l5, Napb, Nav1, Nbeal1,
Ncdn, Nckap1, Ncoa7, Ncor1, Ncs1, Ndrg3, Necap1, Nedd4l, Nf1, Nfe2l1, Nfx1, Nisch, Nktr, Nlgn1, Nlgn2, Nmt2, Nol4, Nova2, Npepps, Nptn, Nrsn1, Nrxn2, Nrxn3, Nsd2, Nsd3,
Nsf, Nsg2, Nudt19, Nudt3, Nufip2, Nxf1, Oga, Ogdh, Oip5os1, Otub1, Otud7a, Oxct1, Pacs1, Pacsin1, Pafah1b1, Paip1, Pak3, Pbx1, Pcdh7, Pcdh9, Pclo, Pcsk2, Pde10a, Pde4d, Pde4dip,
Pds5b, Pdss2, Pdxp, Pdzd4, Peg3, Phactr1, Phactr3, Phf14, Phf20l1, Phf3, Pi4ka, Pianp, Pias2, Pip5k1a, Pitpna, Pja2, Pkig, Pak1, Plppr4, Pnisr, Pnma8b, Pnpla8, Polb, Ppfia2, Ppig,
Ppm1a, Ppm1b, Ppm1h, Ppme1, Ppp1cb, Ppp1r12a, Ppp1r12b, Ppp1r9a, Ppp2ca, Ppp2r1a, Ppp2r5c, Ppp2r5e, Ppp3cb, Ppp6r2, Ppt1, Prickle2, Prkaca, Prkar1b, Prkcb, Prkce, Prkcz, Prkn, Prpf4b, Prrc2b, Prrc2c,
Psmd1, Pten, Ptk2, Ptp4a2, Ptpn4, Ptprn, Pura, Purb, Purg, R3hdm1, Rab10, Rab11fip4, Rab5b, Rab6b, Rabep1, Rabgap1, Rabgap1l, Rac1, Rad23b, Ralgapa1, Ralyl, Rangap1, Raph1, Rasal2, Rb1cc1,
Rbfox1, Rbfox2, Rbm26, Rc3h1, Rc3h2, Reep5, Rgs7, Rgs7bp, Rims2, Rn18s-rs5, Rnf11, Rnf14, Rnf157, Rnf208, Rnf220, Rnf227, Rnf41, Rnps1, Rock2, Rprd1a, Rprd2, Rps6kb1, Rsbn1, Rsbn1l, Rtf1,
Rtn4, Rundc3b, Samd12, Sbno1, Scai, Scamp1, Scamp5, Scn1b, Scn2a, Scn2b, Scn8a, Sdf4, Sdha, Sec23a, Sec61a2, Sel1l, Senp2, Senp6, Septin3, Septin7, Septin8, Serpini1, Set, Setbp1, Setd2,
Setx, Aig1, Sez6l2, Shank1, Shank2, Sirpa, Skp1, Slc22a17, Slc23a2, Slc24a5, Slc25a12, Slc25a23, Slc25a51, Slc38a1, Slc38a9, Slc6a17, Sltm, Smarcc2, Smim10l1, Smim13, Sms, Snap47, Snap91, Snph, Sntg1,
Snx10, Sobp, Sorbs2, Sort1, Spag5, Spag9, Spata7, Spin1, Spire1, Sppl3, Sptan1, Sptbn1, Srcin1, Add1, Srpk2, Srr, Srsf1, Srsf11, Ss18l2, Ssna1, Stau2, Strbp, Stx1b, Stxbp1, Stxbp5,
Sult4a1, Sv2a, Svop, Syn1, Syne1, Syngr1, Syngr3, Synj1, Syp, Syt4, Tanc2, Tango2, Taok1, Taok3, Tardbp, Tasor, Tasp1, Tcaf1, Tcf20, Tenm2, Thoc1, Thoc2, Thoc7, Thy1, Timm8b,
Tjp1, Tle5, Tln1, Tma7, Tmcc1, Tmem106b, Tmem130, Tmem178b, Tmem181a, Tmem234, Tmem9b, Tmod2, Tom1l2, Tomm20, Tomm5, Tomm70a, Top1, Tpm1, Tra2a, Trappc9, Trim2, Trim32, Trim33, Trim37, Trim44,
Trio, Trip12, Trpm7, Tsc1, Tspan7, Tspyl1, Tspyl4, Ttc14, Ttc19, Ttc7b, Ttll7, Tuba4a, Tubb4a, Tulp4, Tusc2, Ube2r2, Ube2w, Ubn2, Ubqln1, Ubr3, Ulk2, Unc13a, Unc79, Unc80, Usp22,
Usp32, Usp34, Usp37, Usp47, Usp9x, Vezt, Vps13a, Vps13b, Vps13d, Vps41, Vsnl1, Vti1a, Vti1b, Wac, Wasl, Wbp2, Wdfy3, Wdr26, Wdr47, Wdr7, Xiap, Xkr4, Xrn1, Yaf2, Ylpm1,
Zbtb38, Zbtb7a, Zc3h15, Zcchc17, Zcchc18, Zcrb1, Zfp106, Zfp365, Zfp706, Zfp846, Zfr, Zfyve9, Zmynd11, Zmynd8, Zranb1, Zranb2, Zscan26, Zyg11b, Zzef1
